# PMC8004706-biology-10-00247.nxml--List Of HSPs Up-Regulated In BC 1

Organism: Homo sapiens
Source: Enrichr library Rummagene signatures
Set type: gene sets mined from supplementary tables of open-access papers
Resource: https://rummagene.com/

Labelled up (24):
DNAJA1 DNAJA3 DNAJA4 DNAJB11 DNAJB2 DNAJB6 DNAJC1 DNAJC10 DNAJC11 DNAJC12 DNAJC14 DNAJC17 DNAJC19 DNAJC2 DNAJC21 DNAJC22 DNAJC30 DNAJC4 DNAJC5 DNAJC5B DNAJC7 DNAJC9 GAK HSPB1

Study: PMC8004706
